Organism: Homo sapiens
Source: Enrichr library GO Biological Process 2026
Set type: genes annotated to a Gene Ontology biological process
Resource: http://www.geneontology.org/

Genes (141):
- ABCA7 (ATP binding cassette subfamily A member 7)
- ABHD17A (abhydrolase domain containing 17A, depalmitoylase)
- ABHD17B (abhydrolase domain containing 17B, depalmitoylase)
- ABHD17C (abhydrolase domain containing 17C, depalmitoylase)
- ABLIM3 (actin binding LIM protein family member 3)
- AKT1 (AKT serine/threonine kinase 1)
- AMOTL2 (angiomotin like 2)
- APC (APC regulator of Wnt signaling pathway)
- ARIH2 (ariadne RBR E3 ubiquitin protein ligase 2)
- ATG13 (autophagy related 13)
- BAP1 (BRCA1 associated deubiquitinase 1)
- BICD1 (BICD cargo adaptor 1)
- BMP4 (bone morphogenetic protein 4)
- CARD10 (caspase recruitment domain family member 10)
- CCDC88A (coiled-coil and HOOK domain protein 88A)
- CDH1 (cadherin 1)
- CDH2 (cadherin 2)
- CDK1 (cyclin dependent kinase 1)
- CDK5RAP3 (CDK5 regulatory subunit associated protein 3)
- CDK9 (cyclin dependent kinase 9)
- CDKN2A (cyclin dependent kinase inhibitor 2A)
- CENPQ (centromere protein Q)
- CEP128 (centrosomal protein 128)
- CEP250 (centrosomal protein 250)
- CHP1 (calcineurin like EF-hand protein 1)
- CREBBP (CREB binding lysine acetyltransferase)
- CROCC (ciliary rootlet coiled-coil, rootletin)
- CSNK2A2 (casein kinase 2 alpha 2)
- CTNND1 (catenin delta 1)
- DDRGK1 (DDRGK domain containing 1)
- DRC4 (dynein regulatory complex subunit 4)
- DSC2 (desmocollin 2)
- DSG2 (desmoglein 2)
- DSG3 (desmoglein 3)
- DSP (desmoplakin)
- DTX3L (deltex E3 ubiquitin ligase 3L)
- EDN1 (endothelin 1)
- EIF2AK3 (eukaryotic translation initiation factor 2 alpha kinase 3)
- EIF4G1 (eukaryotic translation initiation factor 4 gamma 1)
- ENTR1 (endosome associated trafficking regulator 1)
- F2 (coagulation factor II, thrombin)
- FBXW7 (F-box and WD repeat domain containing 7)
- FERMT2 (FERM domain containing kindlin 2)
- FYN (FYN proto-oncogene, Src family tyrosine kinase)
- FZD5 (frizzled class receptor 5)
- GNL3 (G protein nucleolar 3)
- GNL3L (G protein nucleolar 3 like)
- GPD1L (glycerol-3-phosphate dehydrogenase 1 like)
- GPR137B (G protein-coupled receptor 137B)
- GSK3A (glycogen synthase kinase 3 alpha)
- GSK3B (glycogen synthase kinase 3 beta)
- GZMB (granzyme B)
- HPS4 (HPS4 biogenesis of lysosomal organelles complex 3 subunit 2)
- HSP90AB1 (heat shock protein 90 alpha family class B member 1)
- HSPA1L (heat shock protein family A (Hsp70) member 1 like)
- HTRA2 (HtrA serine peptidase 2)
- HUWE1 (HECT, UBA and WWE domain containing E3 ubiquitin protein ligase 1)
- INS (insulin)
- IPO7 (importin 7)
- JAK1 (Janus kinase 1)
- KAT7 (lysine acetyltransferase 7)
- LAMTOR1 (late endosomal/lysosomal adaptor, MAPK and MTOR activator 1)
- LAMTOR5 (late endosomal/lysosomal adaptor, MAPK and MTOR activator 5)
- LEPROT (leptin receptor overlapping transcript)
- LIMK2 (LIM domain kinase 2)
- MAP1A (microtubule associated protein 1A)
- MAPK8 (mitogen-activated protein kinase 8)
- MAPRE1 (microtubule associated protein RP/EB family member 1)
- MAPT (microtubule associated protein tau)
- MARK4 (microtubule affinity regulating kinase 4)
- MEAK7 (MTOR associated protein MEAK7)
- MICALL2 (MICAL like 2)
- NECAB2 (N-terminal EF-hand calcium binding protein 2)
- NEDD9 (neural precursor cell expressed, developmentally down-regulated 9)
- NGFR (nerve growth factor receptor)
- NLGN2 (neuroligin 2)
- NMT1 (N-myristoyltransferase 1)
- NPEPPS (aminopeptidase puromycin sensitive)
- NUMA1 (nuclear mitotic apparatus protein 1)
- NUP62 (nucleoporin 62)
- ORMDL3 (ORMDL sphingolipid biosynthesis regulator 3)
- PARD6A (par-6 family cell polarity regulator alpha)
- PARK7 (Parkinsonism associated deglycase)
- PARP9 (poly(ADP-ribose) polymerase family member 9)
- PDZK1 (PDZ domain containing 1)
- PECAM1 (platelet and endothelial cell adhesion molecule 1)
- PIK3CA (phosphatidylinositol-4,5-bisphosphate 3-kinase catalytic subunit alpha)
- PINK1 (PTEN induced kinase 1)
- PKP1 (plakophilin 1)
- PKP3 (plakophilin 3)
- PLK1 (polo like kinase 1)
- PML (PML nuclear body scaffold)
- PPP3CB (protein phosphatase 3 catalytic subunit beta)
- PRKAA1 (protein kinase AMP-activated catalytic subunit alpha 1)
- PRKAA2 (protein kinase AMP-activated catalytic subunit alpha 2)
- PRKN (parkin RBR E3 ubiquitin protein ligase)
- PYHIN1 (pyrin and HIN domain family member 1)
- RAC2 (Rac family small GTPase 2)
- RANGRF (RAN guanine nucleotide release factor)
- RHOU (ras homolog family member U)
- RIC3 (RIC3 acetylcholine receptor chaperone)
- RNF31 (ring finger protein 31)
- RTN4 (reticulon 4)
- SAE1 (SUMO1 activating enzyme subunit 1)
- SEPTIN12 (septin 12)
- SESN2 (sestrin 2)
- SFN (stratifin)
- SH3GLB1 (SH3 domain containing GRB2 like, endophilin B1)
- SIRT6 (sirtuin 6)
- SLC5A3 (solute carrier family 5 member 3)
- SNCA (synuclein alpha)
- SNX33 (sorting nexin 33)
- SREBF2 (sterol regulatory element binding transcription factor 2)
- STX3 (syntaxin 3)
- STX4 (syntaxin 4)
- SYT11 (synaptotagmin 11)
- TCF7L2 (transcription factor 7 like 2)
- TERF2 (telomeric repeat binding factor 2)
- TESK1 (testis associated actin remodelling kinase 1)
- TFRC (transferrin receptor)
- TGFB1 (transforming growth factor beta 1)
- TM2D3 (TM2 domain containing 3)
- TMEM35A (transmembrane protein 35A)
- TNF (tumor necrosis factor)
- TOMM7 (translocase of outer mitochondrial membrane 7)
- TRAPPC12 (trafficking protein particle complex subunit 12)
- TYK2 (tyrosine kinase 2)
- TYROBP (transmembrane immune signaling adaptor TYROBP)
- UBE2D3 (ubiquitin conjugating enzyme E2 D3)
- UBE2J2 (ubiquitin conjugating enzyme E2 J2)
- UBE2L3 (ubiquitin conjugating enzyme E2 L3)
- UBL4B (ubiquitin like 4B)
- UBL5 (ubiquitin like 5)
- USP36 (ubiquitin specific peptidase 36)
- VIM (vimentin)
- VPS11 (VPS11 core subunit of CORVET and HOPS complexes)
- VPS35 (VPS35 retromer complex component)
- VRK1 (VRK serine/threonine kinase 1)
- WNT5A (Wnt family member 5A)
- WWTR1 (WW domain containing transcription regulator 1)
- YAP1 (Yes1 associated transcriptional regulator)

Set: Positive Regulation of Protein Localization (GO:1903829)
